Set: Adherens junctions interactions
Species: Homo sapiens
Database: Harmonizome dataset Reactome Pathways 2014
Link: http://www.reactome.org/PathwayBrowser/#/R-HSA-418990
Set type: pathway

Genes (30):
- AFDN (afadin, adherens junction formation factor)
- CADM1 (cell adhesion molecule 1)
- CADM2 (cell adhesion molecule 2)
- CADM3 (cell adhesion molecule 3)
- CDH1 (cadherin 1)
- CDH10 (cadherin 10)
- CDH11 (cadherin 11)
- CDH12 (cadherin 12)
- CDH13 (cadherin 13)
- CDH15 (cadherin 15)
- CDH17 (cadherin 17)
- CDH18 (cadherin 18)
- CDH2 (cadherin 2)
- CDH24 (cadherin 24)
- CDH3 (cadherin 3)
- CDH4 (cadherin 4)
- CDH5 (cadherin 5)
- CDH6 (cadherin 6)
- CDH7 (cadherin 7)
- CDH8 (cadherin 8)
- CDH9 (cadherin 9)
- CTNNA1 (catenin alpha 1)
- CTNNB1 (catenin beta 1)
- CTNND1 (catenin delta 1)
- JUP (junction plakoglobin)
- NECTIN1 (nectin cell adhesion molecule 1)
- NECTIN2 (nectin cell adhesion molecule 2)
- NECTIN3 (nectin cell adhesion molecule 3)
- NECTIN4 (nectin cell adhesion molecule 4)
- PVR (PVR cell adhesion molecule)
